Relations of Homo sapiens HIC1 in curated interaction databases, through Pathway Commons

HIC1 interacts with ARID1A (IntAct/BioGRID) [PMID 19486893]; BCL11B (BioGRID) [PMID 27725726]; CHD3 (BioGRID) [PMID 20547755]; CRBN (BioGRID) [PMID 30385546]; CTBP1 (IntAct/BioGRID/HPRD) [PMID 12052894, 16762039, 19486893]; CTBP2 (IntAct/BioGRID) [PMID 16762039, 19486893, 20547755]; CTNNB1 (IntAct/HPRD) [PMID 16724116]; CUL4A (BioGRID) [PMID 30945288]; DNMT1 (BioGRID) [PMID 27720955]; DNMT3A (BioGRID) [PMID 27720955]; DNMT3B (BioGRID) [PMID 27720955]; EED (BioGRID) [PMID 22315224]; EZH2 (BioGRID) [PMID 22315224]; GRHL1 (IntAct) [PMID 35013237]; HDAC1 (HPRD) [PMID 12052894]; HDAC4 (BioGRID) [PMID 17283066]; HIC2 (IntAct/BioGRID) [PMID 11554746]; HMGA1 (BioGRID) [PMID 27725726]; LRRK2 (IntAct) [PMID 31046837]; MBD3 (BioGRID) [PMID 20547755]; MECOM (BioGRID) [PMID 24907396]; MTA1 (BioGRID) [PMID 20547755, 23417673, 27935866]; PHF1 (BioGRID) [PMID 22315224]; PHF19 (BioGRID) [PMID 22315224]; PIAS1 (BioGRID) [PMID 17283066].
HIC1 interacts with PIAS2 (BioGRID) [PMID 17283066, 23704280]; PIAS3 (BioGRID) [PMID 23704280]; PIAS4 (BioGRID) [PMID 23704280]; RBBP4 (BioGRID) [PMID 20547755]; SENP3 (BioGRID) [PMID 17283066]; SIRT1 (IntAct/BioGRID/HPRD) [PMID 16269335, 17283066, 22510409, 23417673]; SNIP1 (BioGRID) [PMID 30404004]; SP1 (BioGRID) [PMID 23704280]; STAT3 (BioGRID) [PMID 24067369, 27085461]; SUZ12 (BioGRID) [PMID 22315224]; TCF4 (HPRD) [PMID 16724116]; TCF7L2 (IntAct/BioGRID) [PMID 16724116]; TRIM25 (BioGRID) [PMID 29117863]; UBE2I (BioGRID) [PMID 17283066, 23417673].
HIC1 is in a complex with EED (CORUM) [PMID 22315224]; EZH2 (CORUM) [PMID 22315224]; PHF19 (CORUM) [PMID 22315224]; SUZ12 (CORUM) [PMID 22315224].